# Bone Density

Organism: Homo sapiens
Source: Enrichr library PhenGenI Association 2021
Set type: genes mapped to variants associated with a trait
Resource: https://www.ncbi.nlm.nih.gov/gap/phegeni

Genes (550):
CSMD1, KLF4, YJU2B, ADAMTS18, ARHGAP10, SLC4A4, INO80, IBSP, MIR5100, L1TD1, LOC101927210, LITAF, WIF1, RPS19P6, RPL15P21, PKIA, RPL23AP46, TMEM248P1, GRM7, BTBD8, PCDH10, MAGI1, OR5P4P, IGSF11, CPN1,
RPS26P35, MIR31, LINC00583, RPSAP34, MRPS35P3, LOC339166, FGF14, PRKCI, RNA5SP241, HNRNPA1P32, ZNF408, LINC01235, PTCH1, VIT, MAP3K1, RUNDC3B, SHB, WNT16, SEMA5A, CYCSP6, ROR2, LINC00395, MARK2P10, LOC102724514, CD83,
PCNX2, PVALB, HECW1, HOXC5, RPSAP19, USF3, CSRNP3, CACNA1A, PARG, RPL18P4, TMEM135, MBL2, MIR4297, HMGN2P36, BET1L, LOC101929717, OSBPL9P2, NTF3, FSTL1, LINC01152, PEPD, RPL12P36, RPL18P3, RORA, WHRN,
FGFRL1, IGSF21, RPL6P18, SUMF1, PTPRD, SHISAL1, PTMAP8, LINC01375, RSPH14, FBXO8, TNFRSF11B, RBBP4P3, OR7K1P, SNHG29, MARK3, SPTBN1, UQCRBP2, PTH, MRPS31P1, FCN1, MIR5007, HPSE2, VDAC1P12, RANP6, ARMC12,
CNTNAP5, MIR302F, PCAT1, PPIAP31, RASSF3, CNTNAP2, CASC17, DCDC1, CRPPA, DNAJC6, KRTAP7-1, TANC1, MIR4706, PABPC4L, RPL7AP4, RDH14, AXIN1, MCUR1, ABCF2, OSTCP5, SEMA3C, TRC-GCA5-1, RRP15, MRPS18BP2, PHOX2B,
DGKB, LRIF1, MEF2C, CNOT6, RGS8, ZNF154, SNX7, TBPL2, ALDH1B1, ANK3, ANP32E, ESR1, MIR30D, PDZK1, LINC00210, ACTBP2, CFAP97D1, AREG, SEM1, ATP6V1G1, ATP5PBP6, HNRNPA1P13, AP3B1, THRB, C10orf143,
PNPT1P2, RPL17P44, GABPB1, MACROD2, RMP64, IL21R, SPOCK1, MIR3660, SNORD49B, NAALADL2, LINC01203, GAPDHP41, MTCL1, COPS8, SNN, HSD17B11, THBS2, CTNNA2, LINC00942, KRTAP11-1, XKR9, RND3, TMEM182, KITLG, TBCD,
PRDM6, CACNA1D, APOOP3, BMS1, RNA5SP426, MAPT, PRICKLE1, FAM3C, CDH13, LRATD2, ETS2, FMN2, EPHB3, GUCY2C, CDC42EP3, LINC00290, RPL17P14, PLEKHO1, POM121L12, NR5A2, RBMS3, RPL13AP25, SKIL, DPP6, CRBN,
HOXC6, DERA, RAF1P1, MIR4458, HPCAL4, TBC1D8, AMPH, RPS15AP31, AGR3, SH3RF3, TNFSF11, LRATD1, NALF1, RPL36AP25, PRKG2, HDGFL1, SPAG16, MRPL2P1, MIR1255B1, ASB7, MRPL11P3, LINC00222, TNFRSF11A, ACTL8, LEKR1,
ARMC1, SOD1P2, PDS5A, CNTN5, RPL6P2, RERE, LOC102724063, LINC01387, MAGEF1, HROB, MRPS35P1, RHEBL1, RBBP6P1, B3GAT1-DT, GLDN, HAO2, SSUH2, DPT, DIP2C-AS1, FOXL1, FABP3P2, TRE-CTC12-1, TMEM263, IZUMO3, IPO5,
ACTG1P14, MINAR1, VEGFC, RPL36P14, PTX4, KCNS3, FUBP3, HDAC5, STARD3NL, RPS6P12, CCDC34, DOCK1, MALRD1, RPL34P8, LINC01144, RPS3AP2, RPL21P55, OR5P1P, PPP6R3, LINC00457, RPL36AP6, DLC1, ADGRV1, IGFBP1, ZBTB40,
RPL27P2, GALNT8, LINC00615, SLC16A11, RHOBTB1, FBXO15, GALNT3, HERPUD2, EN1, WIPF3, JAG1, CRPPA-AS1, P4HA3, TSPAN7, RPL9P13, ALCAM, MIR588, KC6, LOC100507346, IDUA, SAMSN1, MIR3924, LINC00923, ARF4P4, KLF6,
SUPT3H, KIF6, HSP90AB3P, NFU1P2, PRKCE, MPHOSPH6, LOC101928714, ACKR3, LINC00347, RPL39P30, LINC00701, PLEKHF2, RPS4XP9, PRR16, GNG12-AS1, NDRG2, NKX2-2, HIGD1AP2, OR4C14P, RSL24D1P4, PDIA4, PPIE, LINC02898, DECR1, UHMK1,
RPL7P13, IQSEC3, RAB37, MIMS1, PIRAT1, SPATA8, NAV3, CCR3, RPL26P19, MIR3910-2, HDAC9, LRRIQ1, HOXC4, RBM48P1, SVEP1, ARL6IP1P3, TBX20, NAB1, MIR7855, WNT4, MEF2C-AS1, ST8SIA4, LEF1-AS1, RPS27P21, BBOX1,
PCNT, PSD3, PTPRT, RPS24P13, WHSC1L2P, RNA5SP291, LYZL2, PRELID1P1, PA2G4P2, RPL21P131, TSBP1, CKAP5, LOC102477328, RPL12P11, PHF5AP6, TUSC1, LOC100420587, FBXL14, PCDH15, MIR124-3, ZBTB7C, AHCYP3, CLEC10A, ZBTB12BP, MIR1261,
CRHR1, LINC00326, UBE3A, HSPA13, LINC00581, MIR6072, RNA5SP321, BASP1-AS1, RPL32P28, GPATCH1, PPIAP7, RPS27P4, HMGB1P13, LOC102724072, RASEF, RPL21P7, SMG6, ABCB1, PKDCC, REG3G, DNM3, THAP12P3, MIR548BA, KLHL4, TAFA1,
FABP5P10, ARL2BPP4, MEOX1, RSL24D1P10, RSPO3, OLFM1, DYNC2H1, RPS27P27, DUXAP3, HIGD1AP18, DUSP23, LMCD1-AS1, RIOK3P1, KCNA5, NBAS, LINC00251, ARID1B, HSPA9P2, TPT1P13, CCDC170, ARHGAP1, MRPS6P4, CDCA7, CLNK, CD38,
PDXDC1, ERBB4, LINC01298, MRPS36P1, CLDN5, CHURC1, RPL36AP35, LINC00895, KCNH1, EPDR1, OMA1, GPC5, RASGEF1B, BOC, MIR3672, RNA5SP173, E2F7, SPTLC3, MIR548AV, SLC25A40, SOST, WLS, SHISA6, MIR4642, ZNF518B,
KLHL42, VIM2P, PITRM1-AS1, EEF1B2P2, RBBP4P6, CNTN3, RPL4P5, MIR4801, RPS26P51, GRB10, TACSTD2, CCDC81, CYP4F35P, SPTLC1P2, COLEC10, SPHKAP, TMEM114, FSIP1, TNKS, LOC102724957, DAPK1, CTNNBL1, MIR4418, INSIG2, MTMR2,
LOC101927960, FAM174A, CD300E, PATJ, SNORD49A, NME8, LINC02208, COL11A1, RPS4XP19, LOC100507377, ZNF622, DHH, LOC100133286, RNA5SP220, CLDN14, RSU1, LOC101929596, C10orf90, CPED1, EDIL3, GSTM3P1, TGFBR3, OR4C15, RSU1P1, SPCS3,
SLC14A2, TLE1, KHSRPP1, SLC35F3, RIN3, IGFBP3, RPL5P7, MIR612, SP7, RHOT1P1, TSN, CICP17, SMOC1, TRIM9, MALAT1, RPS6KA5, RPL11P2, RPL7AP21, MRPL35P1, MPP7, SMOC2, CICP21, GPX1P1, HGF, RIGI,
NACAP6, HMGN2P6, BPIFA3, LARP4B, SNORD65, LRP5, BTC, RPS20P25, LRRC58, ALX1, RPL23AP56, LINC02872, COPS8P1, MIR8068, MIR5579, CYLC2, ANAPC1, HAR1A, NKAIN2, LINC00114, PTHLH, RPL17P45, CCDC158, ZFPM1, MEPE
